multiple sclerosis
Homo sapiens, Alliance of Genome Resources disease annotations

A demyelinating disease that involves damage to the fatty myelin sheaths around the axons of the brain and spinal cord resulting in demyelination and scarring.

Identifier: DOID:2377
Synonyms: acute fulminating multiple sclerosis; disseminated sclerosis; generalized multiple sclerosis; insular sclerosis; MS; MS (Multiple Sclerosis)
Parent terms: is a Demyelinating Autoimmune Diseases, CNS
Child terms with annotated genes: primary progressive multiple sclerosis (10); relapsing-remitting multiple sclerosis (23)
Evidence codes: IAGP association of genotype and phenotype; IDA direct assay; IEA electronic annotation; IEP expression pattern

Associated genes (116):
- A2M (alpha-2-macroglobulin): implicated, IAGP PMID:11498265
- ACAN (aggrecan): marker, IEP PMID:11764092
- ACHE (acetylcholinesterase (Yt blood group)): marker, IEP PMID:2953866
- ADIPOQ (adiponectin, C1Q and collagen domain containing): marker, IEP PMID:20714168
- AGER (advanced glycosylation end-product specific receptor): implicated, IAGP PMID:21511691
- AGT (angiotensinogen): marker, IEP PMID:17715340
- APOA1 (apolipoprotein A1): marker, IEP PMID:20350318
- APOC2 (apolipoprotein C2): implicated, IAGP PMID:10335523
- AQP4 (aquaporin 4): implicated, IDA PMID:17468440
- B4GALT5 (beta-1,4-galactosyltransferase 5): marker, IEP PMID:25216636
- B4GALT6 (beta-1,4-galactosyltransferase 6): marker, IEP PMID:25216636
- BCL2L2 (BCL2 like 2): marker, IEP PMID:24270187
- BDNF (brain derived neurotrophic factor): marker, IEP PMID:20656764
- CACNA1B (calcium voltage-gated channel subunit alpha1 B): marker, IEP PMID:11353727
- CAV1 (caveolin 1): implicated, IAGP PMID:19828204
- CCL1 (C-C motif chemokine ligand 1): implicated, IAGP PMID:19865101
- CCL13 (C-C motif chemokine ligand 13): implicated, IAGP PMID:19865101
- CCL2 (C-C motif chemokine ligand 2): implicated, IAGP PMID:19865101
- CCL5 (C-C motif chemokine ligand 5): marker, IEP PMID:11091283
- CCL7 (C-C motif chemokine ligand 7): marker, IEP PMID:9655469 | implicated, IAGP PMID:12127674
- CCR3 (C-C motif chemokine receptor 3): marker, IEP PMID:21427490
- CCR5 (C-C motif chemokine receptor 5): implicated, IAGP PMID:12451219 | marker, IEP PMID:12111306
- CD24 (CD24 molecule): implicated, IAGP PMID:14657362
- CD28 (CD28 molecule): implicated, IAGP PMID:14975605
- CD40 (CD40 molecule): implicated, IAGP PMID:20190274; IAGP PMID:20634952
- CD46 (CD46 molecule): implicated, IDA PMID:21177319
- CD86 (CD86 molecule): implicated, IAGP PMID:26531698
- CIITA (class II major histocompatibility complex transactivator): implicated, IAGP PMID:15821736; IAGP PMID:21653641
- CLEC16A (C-type lectin domain containing 16A): implicated, IAGP PMID:21653641
- CMPK2 (cytidine/uridine monophosphate kinase 2): marker, IEP PMID:20136355
- CNP (2',3'-cyclic nucleotide 3' phosphodiesterase): marker, IEP PMID:19473295 | implicated, IDA PMID:18676363
- CNTF (ciliary neurotrophic factor): implicated, IAGP PMID:11890844
- COL1A1 (collagen type I alpha 1 chain): marker, IEP PMID:20456365
- CST3 (cystatin C): marker, IEP PMID:12589965
- CTLA4 (cytotoxic T-lymphocyte associated protein 4): implicated, IAGP PMID:10082437; IAGP PMID:19740340
- CTSB (cathepsin B): marker, IEP PMID:11134381
- CXCL8 (C-X-C motif chemokine ligand 8): marker, IEP PMID:20138139
- EDN1 (endothelin 1): marker, IEP PMID:12646761
- FAS (Fas cell surface death receptor): implicated, IAGP PMID:12098516 | marker, IEP PMID:8879222
- FASLG (Fas ligand): implicated, IAGP PMID:11438180
- FCGR3A (Fc gamma receptor IIIa): marker, IEP PMID:18155780
- GABRA3 (gamma-aminobutyric acid type A receptor subunit alpha3): implicated, IAGP PMID:9561979
- GC (GC vitamin D binding protein): implicated, IAGP PMID:12137326 | marker, IEP PMID:18807170; IEP PMID:19324981
- GLI1 (GLI family zinc finger 1): marker, IEP PMID:18991353
- GRM8 (glutamate metabotropic receptor 8): marker, IEP PMID:15589052
- GRN (granulin precursor): marker, IEP PMID:21613335
- GSTM1 (glutathione S-transferase mu 1): implicated, IAGP PMID:10680782; IAGP PMID:23932298; IAGP PMID:17437619
- GSTM3 (glutathione S-transferase mu 3): implicated, IAGP PMID:10680782
- GSTP1 (glutathione S-transferase pi 1): implicated, IAGP PMID:10680782
- GSTT1 (glutathione S-transferase theta 1): implicated, IAGP PMID:23932298
- H6PD (hexose-6-phosphate dehydrogenase/glucose 1-dehydrogenase): implicated, IAGP PMID:19935835
- HDAC1 (histone deacetylase 1): marker, IEP PMID:20037577
- HLA-DPB1 (major histocompatibility complex, class II, DP beta 1): implicated, IAGP PMID:17125797; IAGP PMID:32560041
- HLA-DQA1 (major histocompatibility complex, class II, DQ alpha 1): implicated, IAGP PMID:21741664
- HLA-DQB1 (major histocompatibility complex, class II, DQ beta 1): implicated, IAGP PMID:20463743; IAGP PMID:21908482; IAGP PMID:15201511; 2 more
- HLA-DRA (major histocompatibility complex, class II, DR alpha): implicated, IAGP PMID:17660530; IAGP PMID:19834503; IAGP PMID:10527398
- HLA-DRB1 (major histocompatibility complex, class II, DR beta 1): implicated, IAGP PMID:20580995; IAGP PMID:21440682; IAGP PMID:21664963; 4 more
- HLA-DRB3 (major histocompatibility complex, class II, DR beta 3): implicated, IAGP PMID:15201511
- HSP90AB1 (heat shock protein 90 alpha family class B member 1): implicated, IDA PMID:14688203
- HSPA8 (heat shock protein family A (Hsp70) member 8): marker, IEP PMID:16303141
- IFNB1 (interferon beta 1): implicated, IDA PMID:15389896
- IFNG (interferon gamma): implicated, IAGP PMID:9818947
- IGF2 (insulin like growth factor 2): marker, IEP PMID:10417663
- IL13 (interleukin 13): marker, IEP PMID:22031307; IEP PMID:21677024
- IL17A (interleukin 17A): marker, IEP PMID:21455110
- IL1B (interleukin 1 beta): implicated, IAGP PMID:10025794
- IL21R (interleukin 21 receptor): marker, IEP PMID:21281812 | implicated, IAGP PMID:20072140
- IL23R (interleukin 23 receptor): implicated, IAGP PMID:18368064
- IL2RA (interleukin 2 receptor subunit alpha): implicated, IAGP PMID:19125193
- IL32 (interleukin 32): marker, IEP PMID:23180362
- IL4 (interleukin 4): implicated, IAGP PMID:9184650
- IL4R (interleukin 4 receptor): implicated, IAGP PMID:14712310
- IL6 (interleukin 6): implicated, IDA PMID:24155968; IAGP PMID:26285213; IAGP PMID:23202972
- IRF5 (interferon regulatory factor 5): implicated, IDA PMID:25392335; IAGP PMID:20861862
- JAG1 (jagged canonical Notch ligand 1): implicated, IAGP PMID:16934875 | marker, IEP PMID:20805994
- KIF1B (kinesin family member 1B): implicated, IAGP PMID:18997785
- KIF5A (kinesin family member 5A): implicated, IAGP PMID:20508602
- LRCH1 (leucine rich repeats and calponin homology domain containing 1): implicated via orthology, IEA based on Lrch1 (Mmu)
- MAG (myelin associated glycoprotein): marker, IEP PMID:2419505
- MBP (myelin basic protein): implicated, IAGP PMID:1691612
- MMP12 (matrix metallopeptidase 12): implicated, IAGP PMID:19628284
- MMP9 (matrix metallopeptidase 9): marker, IEP PMID:23401127 | implicated, IAGP PMID:19628284; IAGP PMID:20471697
- MOG (myelin oligodendrocyte glycoprotein): implicated, IDA PMID:17142321
- MPHOSPH9 (M-phase phosphoprotein 9): implicated, IAGP PMID:19879194
- MT-ATP6 (mitochondrially encoded ATP synthase 6): implicated, IAGP PMID:17619138; IAGP PMID:18708297
- MT-ATP8 (mitochondrially encoded ATP synthase 8): implicated, IAGP PMID:17619138
- MT-ND1 (mitochondrially encoded NADH dehydrogenase 1): marker, IEP PMID:18566918
- MT-ND2 (mitochondrially encoded NADH dehydrogenase 2): implicated, IAGP PMID:18708297
- NDUFS2 (NADH:ubiquinone oxidoreductase core subunit S2): implicated, IAGP PMID:18682780
- NECTIN2 (nectin cell adhesion molecule 2): implicated, IAGP PMID:16738668
- NEFH (neurofilament heavy chain): marker, IEP PMID:16764346
- NEFL (neurofilament light chain): marker, IEP PMID:31383792; IEP PMID:33317883
- NGFR (nerve growth factor receptor): marker, IEP PMID:11829348
- NOTCH4 (notch receptor 4): implicated, IAGP PMID:21654846
- PADI2 (peptidyl arginine deiminase 2): implicated via orthology, IEA based on Padi2 (Rno)
- PHACTR2 (phosphatase and actin regulator 2): implicated, IAGP PMID:20546594
- PLA2G7 (phospholipase A2 group VII): marker, IEP PMID:22246459
- PNMT (phenylethanolamine N-methyltransferase): implicated, IAGP PMID:11958827
- POLG (DNA polymerase gamma, catalytic subunit): implicated, IAGP PMID:20837861
- PRF1 (perforin 1): marker, IEP PMID:22001684 | implicated via orthology, IEA based on Prf1 (Mmu) | implicated, IAGP PMID:20921521
- PRKN (parkin RBR E3 ubiquitin protein ligase): marker, IEP PMID:19716418
- PSMB9 (proteasome 20S subunit beta 9): implicated, IAGP PMID:20174631
- PTPRC (protein tyrosine phosphatase receptor type C): implicated, IAGP PMID:11101853
- RGMA (repulsive guidance molecule BMP co-receptor a): implicated, IAGP PMID:20072140
- RHOA (ras homolog family member A): marker, IEP PMID:17983427
- SH2D2A (SH2 domain containing 2A): implicated, IAGP PMID:11528519; IAGP PMID:18554728
- SHH (sonic hedgehog signaling molecule): marker, IEP PMID:18991353
- SLC11A1 (solute carrier family 11 member 1): implicated, IAGP PMID:18973068
- SOX2 (SRY-box transcription factor 2): marker, IEP PMID:26290228
- SPP1 (secreted phosphoprotein 1): implicated, IDA PMID:11721059; IAGP PMID:15885319
- TAP2 (transporter 2, ATP binding cassette subfamily B member): implicated, IAGP PMID:7928442; IAGP PMID:7759306
- TLR4 (toll like receptor 4): marker, IEP PMID:18644848
- TNF (tumor necrosis factor): marker, IEP PMID:8964914 | implicated, IAGP PMID:8887999 | implicated via orthology, IEA based on Tnf (Mmu)
- TNFRSF1A (TNF receptor superfamily member 1A): implicated, IAGP; IAGP PMID:22801493
- TNFSF9 (TNF superfamily member 9): marker, IEP PMID:16970683
- VDR (vitamin D receptor): implicated, IAGP PMID:21664963; IAGP PMID:25685788; IAGP PMID:26540116

Shown not to apply (15):
- CFH (complement factor H): not marker, IEP PMID:21618592
- CIITA : not implicated, IAGP PMID:16426246
- CTLA4 : not implicated, IAGP PMID:17942509
- FCGR2A (Fc gamma receptor IIa): not implicated, IAGP PMID:12864991
- GC : not implicated, IAGP PMID:12044990
- GSTT1 : not implicated, IAGP PMID:10680782
- IL23R : not implicated, IAGP PMID:24547735
- KIF1B : not implicated, IAGP PMID:20502484
- MMP9 : not implicated, IAGP PMID:10713364
- NECTIN2 : not implicated, IAGP PMID:17376543
- PTPN22 (protein tyrosine phosphatase non-receptor type 22): not implicated, IAGP PMID:15934099
- SLC11A1 : not implicated, IAGP PMID:15584484
- TAP2 : not implicated, IAGP PMID:7797617
- TNF : not implicated, IAGP PMID:9270614
- VDR : not implicated, IAGP PMID:27049563

Further genes annotated to more specific terms (19):
- SERPINE1 (serpin family E member 1)
- CD80 (CD80 molecule)
- ADAMTS14 (ADAM metallopeptidase with thrombospondin type 1 motif 14)
- CSPG4 (chondroitin sulfate proteoglycan 4)
- MMP19 (matrix metallopeptidase 19)
- CHI3L1 (chitinase 3 like 1)
- TIMP1 (TIMP metallopeptidase inhibitor 1)
- CD36 (CD36 molecule (CD36 blood group))
- HAVCR1 (hepatitis A virus cellular receptor 1)
- CHIA (chitinase acidic)
- CTSS (cathepsin S)
- KLC1 (kinesin light chain 1)
- NOD2 (nucleotide binding oligomerization domain containing 2)
- APOA4 (apolipoprotein A4)
- CHIT1 (chitinase 1)
- NOG (noggin)
- BCHE (butyrylcholinesterase)
- IGFBP3 (insulin like growth factor binding protein 3)
- S100B (S100 calcium binding protein B)
